Immune Suppression
Homo sapiens, Harmonizome dataset DisGeNET Gene-Phenotype Associations

Link: https://www.disgenet.org/browser/0/1/0/C1840264
Set type: phenotype
Association: gene-phenotype associations curated from genetic association studies
Measurement: genetic association by data aggregation from genome-wide association and other genetic association studies

Genes (210):
ABCB6, ACOT7, ACP1, ACTBL2, ACTG1, ACTG2, ADA, ADAR, ADIPOQ, ADRB2, AHR, ALB, AREG, ARG1, ARG2, ARNT, ARR3, ASPG, AXL, B3GAT1, BCL2, BCL2L12, BDNF, BRAF, BSG,
CANX, CASR, CBLIF, CD14, CD163, CD1D, CD226, CD24, CD274, CD276, CD28, CD33, CD34, CD38, CD40LG, CD52, CD80, CD84, CDK9, CFTR, COPS5, CSF2, CTCF, CTLA4, CTNNB1,
CXADR, CXCL1, CXCL12, CXCL13, CXCL8, CXCR4, DMD, DUSP1, EBAG9, EGFR, EGR2, EIF4E, ENPEP, ERVW-1, EYA3, FAP, FCGR3A, FCGR3B, FGL2, FHL5, FOXO3, FOXP3, GPNMB, GSK3B, HAS2,
HAVCR2, HHLA2, HIF1A, HLA-C, HLA-G, HMGB1, HMOX1, HNF1B, HOXD13, ICAM1, ICOS, IDO1, IFNB1, IFNG, IL10, IL15, IL15RA, IL17D, IL2, IL22, IL27, IL2RA, IL31, IL32, IL33,
IL37, IL4, IL6, IL7, IRF2, IRF3, ISG20, ISX, ITGAM, JAK2, KLF1, KLRB1, KRAS, LAG3, LGALS1, LGALS3, LGALS9, LILRB4, MAPK3, MERTK, MICA, MLANA, MMP14, MPRIP, MRC1,
MST1, MT-CO2, MUC16, MYC, MYD88, MYDGF, NFIL3, NLRP3, NR0B2, NR1I3, NRP2, NT5C2, NT5E, OLR1, PC, PCOLCE2, PDCD1, PDCD1LG2, PDPN, PIK3CA, PIK3CB, PIK3CD, PIK3CG, PLAAT4, POTEM,
PRKAR1A, PRKCI, PRKCQ, PROS1, PRX, PTEN, PTGS2, PTPN6, RBM33, RIGI, RIPK3, ROBO3, RTL1, S100A9, SERPINA1, SERPINA3, SETD2, SHC1, SIGLEC14, SIGLEC5, SMAD2, SMAD3, SOCS1, SOCS3, SPG7,
SPINT1, ST14, STAT1, STAT3, STAT5A, STAT5B, STK17B, STMN1, TBK1, TBX21, TDO2, TFPI, TGFB1, TGFB2, TGIF1, THBD, TLR2, TLR3, TLR4, TLR7, TLR9, TNC, TNF, TNFRSF12A, TNFRSF1B,
TNFRSF6B, TNFSF9, TP53, TRAF6, TRIM13, TSLP, TST, TYR, VEGFA, VENTX
